Organism: Caenorhabditis elegans
Source: Gene Ontology annotations
Aspect: biological process
Evidence codes: IMP mutant phenotype

Genes annotated directly (1):
- klp-7 (Kinesin-like protein): involved in, IMP (occurs in uterine muscle) PMID:24780738

GO term: cytoplasmic microtubule depolymerization
The removal of tubulin heterodimers from one or both ends of a cytoplasmic microtubule.
Identifier: GO:0010938
Parent terms: is a microtubule depolymerization; is a cytoplasmic microtubule organization
